Disease: autosomal dominant intellectual developmental disorder 51
Species: Rattus norvegicus
Database: Alliance of Genome Resources disease annotations
Description: An autosomal dominant intellectual developmental disorder that has material basis in heterozygous mutation in the KMT5B gene on chromosome 11q13.
Identifier: DOID:0080232
Synonyms: autosomal dominant mental retardation 51; INTELLECTUAL DISABILITY, AUTOSOMAL DOMINANT 51; KMT5B-RELATED CONDITION; KMT5B-RELATED DISORDERS; MRD51
Parent terms: is a autosomal dominant intellectual developmental disorder
Evidence codes: IEA electronic annotation

Associated genes (1):
- Kmt5b (lysine methyltransferase 5B): implicated via orthology, IEA based on KMT5B (Hsa)
